# fibroblast migration

Organism: Homo sapiens
Source: miEAA, miRPathDB GO Biological process mature

microRNAs (20):
- hsa-miR-22-3p
- hsa-miR-1-3p
- hsa-miR-33b-5p
- hsa-miR-365a-3p
- hsa-miR-96-5p
- hsa-miR-3935
- hsa-miR-33a-5p
- hsa-miR-378a-3p
- hsa-miR-4766-5p
- hsa-miR-185-5p
- hsa-miR-6503-3p
- hsa-miR-101-3p
- hsa-miR-21-5p
- hsa-miR-625-3p
- hsa-miR-422a
- hsa-miR-378b
- hsa-miR-144-3p
- hsa-miR-146a-5p
- hsa-miR-125a-5p
- hsa-miR-196b-5p
